OGDH
Homo sapiens, miEAA, miRTarBase mature

microRNAs (36):
hsa-miR-1293, hsa-miR-1321, hsa-miR-149-3p, hsa-miR-151a-5p, hsa-miR-151b, hsa-miR-16-5p, hsa-miR-1914-3p, hsa-miR-2278, hsa-miR-2467-3p, hsa-miR-30a-5p, hsa-miR-3141, hsa-miR-335-5p, hsa-miR-361-5p, hsa-miR-4326, hsa-miR-4468, hsa-miR-4483, hsa-miR-4510, hsa-miR-4651, hsa-miR-4712-3p, hsa-miR-4728-5p, hsa-miR-4739, hsa-miR-4756-5p, hsa-miR-4779, hsa-miR-5194, hsa-miR-552-5p,
hsa-miR-608, hsa-miR-6127, hsa-miR-6129, hsa-miR-6130, hsa-miR-6133, hsa-miR-6738-5p, hsa-miR-6782-5p, hsa-miR-6785-5p, hsa-miR-6873-5p, hsa-miR-6883-5p, hsa-miR-891a-3p
